short-term memory
Bos taurus, Gene Ontology annotations

The memory process that deals with the storage, retrieval and modification of information received a short time (up to about 30 minutes) ago. This type of memory is typically dependent on direct, transient effects of second messenger activation.

Identifier: GO:0007614
Parent terms: is a memory
Aspect: biological process
Evidence codes: IEA electronic annotation; ISS sequence or structural similarity

Genes annotated directly (3):
- CALB1 (calbindin 1): involved in, IEA
- CUX2 (cut like homeobox 2): involved in, ISS; IEA
- NPAS4 (neuronal PAS domain protein 4): involved in, IEA
